Gene set: DNA-binding transcription factor binding
Species: Homo sapiens
Database: Harmonizome dataset GO Molecular Function Annotations 2025
Link: http://amigo.geneontology.org/amigo/term/GO:0140297
Set type: molecular function
Association: gene-molecular function associations from curated gene annotations
Measurement: association by literature curation

Genes (295):
ADD1, AHR, ANKRD1, ANKRD2, AREG, ARTN, ASCL1, ATF4, BBS1, BBS10, BBS2, BBS4, BBS5, BBS7, BCL11A, BCL2, BCL3, BCL6, BCOR, BEX2, BHLHE40, BHLHE41, BMAL1, CARM1, CBX5,
CCNT1, CD34, CDKN2A, CEBPA, CEBPG, CENPF, CGGBP1, CHCHD2, CHD4, CIITA, CNOT7, CREB1, CREB3L4, CREBBP, CREM, CRKL, CRTC1, CRTC2, CRTC3, CRX, CSNK2B, CTBP1, CTBP2, CTNNB1, CXXC5,
DACT1, DAND5, DAPK3, DAXX, DAZAP2, DDIT3, DDRGK1, DDX20, DGKQ, DHX9, DMAP1, DNAJA3, DNMT3A, DOT1L, DUSP28, E2F1, E4F1, EBF4, EEF1D, EGR2, EIF4E, EOMES, EP300, EPAS1, ESRRB,
ETS1, ETS2, FBP1, FHL2, FIGLA, FIZ1, FLNA, FOS, FOXC1, FOXH1, FOXO4, GATA1, GATA2, GATA3, GATA4, GATA6, GDNF, GFI1B, GRHL1, GRHL2, GSC, GSK3B, GTF2B, GTF2I, HAND1,
HAND2, HCFC1, HCLS1, HDAC1, HDAC11, HDAC2, HDAC3, HDAC4, HDAC5, HDAC7, HDAC8, HDAC9, HES6, HEY1, HEY2, HHEX, HIF1A, HIPK2, HIRA, HMGA2, HMGB1, HNF1A, HOXA7, HOXC13, HSPB1,
ID2, IFI27, ISL1, JUN, KAT2A, KAT2B, KAT5, KAT6A, KAT8, KCNH8, KDM1A, KEAP1, KLF4, LDB2, LHX3, LMO1, LMO2, LMO3, LMO4, LOC102724023, LOC102724428, LYAR, MAD2L2, MAGEA2, MAP3K10,
MAPK3, MAX, MBD4, MDFIC, MEF2A, MEF2C, MEF2D, METTL23, MIA3, MIXL1, MKKS, MLXIPL, MTA1, MTA2, MTDH, MYC, MYOCD, MYOD1, NAAA, NCOR1, NEK6, NEUROD1, NFATC1, NFE2L2, NFIA,
NFYB, NHLH2, NIF3L1, NKX2-1, NKX2-5, NKX3-1, NLK, NLRP3, NOC2L, NPM1, NR0B1, NUCKS1, PARK7, PARP1, PARP10, PASD1, PBX1, PBX2, PBXIP1, PIAS2, PITX1, PITX2, POU1F1, POU5F1, PPARA,
PPARG, PPARGC1A, PRDM16, PRDM5, PRKDC, PRRX1, PSIP1, PSMC5, PSMD10, PSMD9, PTMA, PURA, PURB, RB1, RBBP8, RBFOX2, RBM15, RBPJ, RBX1, RELA, REST, RPS3, RUNX1, RUNX1T1, SCX,
SDR16C5, SETD1A, SIN3A, SIRT1, SIRT2, SKI, SMAD2, SMAD3, SMARCA1, SMARCD3, SOST, SOX17, SP100, SP3, SPI1, SRF, SRI, SRY, STAT3, STAT5A, STING1, STK4, TAF1, TAF12, TAF7,
TAF9, TAL1, TBK1, TBP, TBX20, TBX3, TBX5, TBX6, TBXT, TCERG1, TCF12, TCF21, TCF23, TCF7L1, TCF7L2, TCP10L, TEAD3, TFDP1, TFDP3, TLE1, TP53, TP53BP1, TP73, TRIB1, TRIB2,
TTC8, TWIST1, TXLNG, UBXN7, UHRF2, USF1, USF2, VHL, WWP2, YAP1, YWHAZ, YY1, ZBTB17, ZBTB49, ZBTB7A, ZBTB8A, ZFPM1, ZFPM2, ZMYND8, ZNF653
